dopaminergic neuron axon guidance
Mus musculus, Gene Ontology annotations

The chemotaxis process that directs the migration of an axon growth cone of a dopaminergic neuron to a specific target site in response to a combination of attractive and repulsive cues.

Identifier: GO:0036514
Synonyms: DA axon guidance; dopaminergic axon guidance; mdDA axon guidance
Parent terms: is a axon guidance
Child terms with annotated genes: chemoattraction of dopaminergic neuron axon (1); chemorepulsion of dopaminergic neuron axon (2)
Aspect: biological process
Evidence codes: IMP mutant phenotype

Genes annotated directly (3):
- Fzd3 (frizzled class receptor 3): involved in, IMP PMID:21106844
- Vangl2 (VANGL planar cell polarity 2): involved in, IMP PMID:21106844
- Celsr3 (cadherin, EGF LAG seven-pass G-type receptor 3): involved in, IMP PMID:21106844

Further genes annotated to more specific terms (3):
- Ryk (receptor-like tyrosine kinase)
- Wnt5a (WNT family member 5A)
- Wnt7b (WNT family member 7B)
